Organism: Xenopus tropicalis
Source: Alliance of Genome Resources disease annotations
Evidence codes: IEA electronic annotation

Associated genes (1):
- mhc2-dab (major histocompatibility complex, class II, DA beta): implicated via orthology, IEA based on HLA-DPB1 (Hsa)

Further genes annotated to more specific terms (39):
LOC100496169 nfkb1 cxcl2 mmp2 nefh LOC100496876 cxcl8a.2 ctla4 aqp4 LOC100494223 LOC100491968 zeb1 LOC116406665 LOC100492966 XB5763442 cxcl8b.2 LOC108646250 LOC101734966 LOC100492134 LOC100497914 nefl LOC100497762 ifnl3 LOC100487834 LOC116406856
ifnl3.4 il6 foxp3 LOC101734099 LOC100329164 LOC101734074 mmp9.2 hnrnpa1 LOC108644855 cxcl8a btnl8 cd59 LOC116406483 c3

Disease: myelitis
A spinal cord disease that is characterized by inflammation of the white matter or gray matter of the spinal cord.
Identifier: DOID:322
Synonyms: Infectious Myelitis; inflammatory myelopathies; Inflammatory Myelopathy; Myelitides; Spinal Cord Inflammation; Spinal Cord Inflammations
Parent terms: is a spinal cord disease; is a Central Nervous System Infections; is a Inflammation
Child terms with annotated genes: transverse myelitis (17); HTLV-1-associated myelopathy/tropical spastic paraparesis (24)
